Phenotype: spermatic granuloma
Species: Mus musculus
Database: Mouse Genome Informatics, Mammalian Phenotype annotations of single-gene genotypes
Description: a granulomatous nodular lesion that appears in the region of epididymis and can be large enough to totally occlude the epididymal lumen; sperm granulomas are rounded or irregular in shape, and contain dense aggregates of immune cells and degenerating sperm resulting from an autoimmune response against sperm-associated antigens exposed following biochemical or surgical insult (e.g. vasectomy) to the epididymal epithelium
Identifier: MP:0009824
Synonyms: sperm granuloma
Parent terms: is a granulomatous inflammation; is a abnormal epididymis morphology

Genes whose perturbation gives this phenotype (3):
- Esr1 (estrogen receptor 1 (alpha)): Esr1<tm1Ksk>/Esr1<tm1Ksk> PMID:10670526
- Mfge8 (milk fat globule EGF and factor V/VIII domain containing): Mfge8<tm1Shur>/Mfge8<tm1Shur> PMID:19240116
- Adam7 (a disintegrin and metallopeptidase domain 7): Adam7<tm1Tigm>/Adam7<tm1Tigm> PMID:26246218
